Retro-transcribing virus envelope glycoprotein
Homo sapiens, Enrichr library InterPro Domains 2019

Set type: genes whose proteins contain a domain or belong to a family
Resource: https://www.ebi.ac.uk/interpro/

Genes (15):
ERVK-10, ERVK-11, ERVK-18, ERVK-19, ERVK-21, ERVK-24, ERVK-25, ERVK-5, ERVK-6, ERVK-7, ERVK-8, ERVK-9, ERVK11-1, ERVK13-1, HERVK_113
